Organism: Xenopus tropicalis
Source: Alliance of Genome Resources disease annotations
Evidence codes: IEA electronic annotation

Associated genes (1):
- sos1 (SOS Ras/Rac guanine nucleotide exchange factor 1): implicated via orthology, IEA based on SOS1 (Hsa), Sos1 (Mmu)

Disease: Noonan syndrome 4
A Noonan syndrome that has material basis in heterozygous mutation in the SOS1 gene on chromosome 2p22.
Identifier: DOID:0060582
Synonyms: NS4
Parent terms: is a autosomal dominant disease; is a Noonan syndrome
